Organism: Danio rerio
Source: Gene Ontology annotations
Aspect: molecular function
Evidence codes: IBA biological aspect of ancestor; IEA electronic annotation

Genes annotated directly (1):
- cox10: enables, IEA; IBA

GO term: protoheme IX farnesyltransferase activity
Catalysis of the reaction: protoheme IX + (2E,6E)-farnesyl diphosphate + H2O = heme O + diphosphate.
Identifier: GO:0008495
Synonyms: haem O synthase activity; heme A:farnesyltransferase activity; heme O synthase activity; protohaem IX farnesyltransferase activity
Parent terms: is a prenyltransferase activity
